# regulation of serotonin secretion

Organism: Canis lupus familiaris
Source: Gene Ontology annotations
Aspect: biological process
Evidence codes: ISS sequence or structural similarity

Any process that modulates the frequency, rate or extent of the regulated release of serotonin.

Genes annotated directly (1):
- HTR1A (5-hydroxytryptamine receptor 1A): involved in, ISS

Further genes annotated to more specific terms (1):
HTR1B

Identifier: GO:0014062
Parent terms: is a regulation of monoatomic ion transport; is a regulation of secretion by cell
Regulates: regulates serotonin secretion
Child terms with annotated genes: negative regulation of serotonin secretion (1)
